Organism: Homo sapiens
Source: CellMarker 2.0
Tissue: Stomach
Condition: Gastric Cancer

Marker genes (2):
- CXCL13 (C-X-C motif chemokine ligand 13): experiment (PMID 34976204)
- PDCD1 (programmed cell death 1): experiment (PMID 34976204)

Cell type: Exhausted T(Tex) cell, Stomach, Gastric Cancer
Cell Ontology: CL:0011025
Papers: Single-cell RNA sequencing reveals a pro-invasive cancer-associated fibroblast subgroup associated with poor clinical outcomes in patients with gastric cancer. Theranostics 2022 (PMID 34976204)
